abnormal skin condition
Mus musculus, Mouse Genome Informatics, Mammalian Phenotype annotations of single-gene genotypes

any anomaly in the state or quality of the skin

Identifier: MP:0001191
Parent terms: is a abnormal skin morphology
Child terms with annotated genes: psoriasis (11); thin skin (38); thick skin (56); skin photosensitivity (7); increased sensitivity to skin irradiation (9); decreased sensitivity to skin irradiation (5); skin edema (59); epithelioid cyst (2); abnormal skin turgor (7); phototoxicity (3); abnormal tail ring morphology (5); skin cyst (12)

Genes whose perturbation gives this phenotype (62):
- Abca12 (ATP-binding cassette, sub-family A member 12): Abca12<tm1Shzu>/Abca12<tm1Shzu> PMID:18632686
- Ahr (aryl-hydrocarbon receptor): Ahr<tm1Gonz>/Ahr<tm1Gonz> PMID:9396142
- Alox12b (arachidonate 12-lipoxygenase, 12R type): Alox12b<tm1.1Krie>/Alox12b<tm1.1Krie> PMID:17403930
- aphl: aphl/aphl
- Atp7a (ATPase, copper transporting, alpha polypeptide): Atp7a<Mo-vbr>/Y PMID:4808708
- Calcrl (calcitonin receptor-like): Calcrl<tm1Kmca>/Calcrl<tm1Kmca> PMID:16537897
- Camk2a (calcium/calmodulin-dependent protein kinase II alpha): Camk2a<tm2Sva>/Camk2a<tm2Sva> PMID:16875841
- Col17a1 (collagen, type XVII, alpha 1): Col17a1<tm1Shzu>/Col17a1<tm1Shzu> PMID:17322897
- Col5a1 (collagen, type V, alpha 1): Col5a1<tm1Rjw>/Col5a1<+> PMID:16492673
- Csgalnact1 (chondroitin sulfate N-acetylgalactosaminyltransferase 1): Csgalnact1<tm1.1Migar>/Csgalnact1<tm1.1Migar> PMID:30459452
- Cst6 (cystatin E/M): Cst6<ichq>/Cst6<+> PMID:9212754
- Cyp7a1 (cytochrome P450, family 7, subfamily a, polypeptide 1): Cyp7a1<tm1Rus>/Cyp7a1<tm1Rus> PMID:8663429
- Dgat1 (diacylglycerol O-acyltransferase 1): Dgat1<tm1Far>/Dgat1<tm1Far> PMID:19028692
- Diaph1 (diaphanous related formin 1): Diaph1<tm1Asal>/Diaph1<tm1Asal> PMID:17699759
- Dpt (dermatopontin): Dpt<tm1Hsh>/Dpt<tm1Hsh> PMID:12230512
- Dsg4 (desmoglein 4): Dsg4<lah-J>/Dsg4<lah-J> PMID:10839719
- Elovl4 (ELOVL fatty acid elongase 4): Elovl4<tm1Kzh>/Elovl4<tm1Kzh> PMID:17304340; Elovl4<tm2Kzh>/Elovl4<tm2Kzh> PMID:17304340
- Fas (Fas cell surface death receptor): Fas<lpr>/Fas<lpr> PMID:16541466
- Fbn1 (fibrillin 1): Fbn1<Tsk>/Fbn1<+>
- fe (faded): fe/fe PMID:3732403
- Gba1 (glucosylceramidase beta 1): Gba1<tm1Ggb>/Gba1<tm1Ggb> PMID:14578207; Gba1<tm2Karl>/Gba1<tm2Karl> PMID:17954912
- Gja1 (gap junction protein, alpha 1): Gja1<tm4Kwi>/Gja1<tm4Kwi> PMID:15282340
- Gsdma3 (gasdermin A3): Gsdma3<Rco2>/Gsdma3<+> PMID:15475261
- Hoxb8 (homeobox B8): Hoxb8<tm1Mrc>/Hoxb8<tm1Mrc> PMID:11779477; Hoxb8<tm1.1Mrc>/Hoxb8<tm1.1Mrc> PMID:11779477
- Hr (Hr, lysine demethylase and nuclear receptor corepressor): Hr<USP>/Hr<USP> PMID:15665986; Hr<ba>/Hr<ba>; Hr<Tg5053Mm>/Hr<Tg5053Mm> PMID:8281013; 1 more
- htd: htd/htd
- Itga6 (integrin alpha 6): Itga6<tm1Egl>/Itga6<tm1Egl> PMID:8673141
- Itgb2 (integrin beta 2): Itgb2<tm1Bay>/Itgb2<tm1Bay> PMID:8700894; Itgb2<tm1Bay>/Itgb2<tm2Bay> PMID:12819024
- Itgb4 (integrin beta 4): Itgb4<tm1Efu>/Itgb4<tm1Efu> PMID:8707838; Itgb4<tm1Son>/Itgb4<tm1Son> PMID:8673140
- Kl (klotho): Kl<kl>/Kl<kl> PMID:9363890
- Lactb2 (lactamase, beta 2): Lactb2<Tg(Igh-Meis1)2770Amb>/Lactb2<Tg(Igh-Meis1)2770Amb> PMID:12374767
- Lbr (lamin B receptor): Lbr<ic>/Lbr<ic>
- Loricrin (loricrin cornified envelope precursor protein): Loricrin<tm1Der>/Loricrin<tm1Der> PMID:11038185
- Lrig1 (leucine-rich repeats and immunoglobulin-like domains 1): Lrig1<tm1a(EUCOMM)Wtsi>/Lrig1<tm1a(EUCOMM)Wtsi>; Lrig1<tm1a(EUCOMM)Wtsi>/Lrig1<tm1a(EUCOMM)Wtsi> PMID:24652767; Lrig1<tm1a(EUCOMM)Wtsi>/Lrig1<tm1a(EUCOMM)Wtsi> PMID:25340873
- Lsr (lipolysis stimulated lipoprotein receptor): Lsr<tm1Mdar>/Lsr<tm1Mdar> PMID:15265030
- Lum (lumican): Lum<tm1Wwk>/Lum<tm1Wwk> PMID:10644720
- Nfkb1 (nuclear factor of kappa light polypeptide gene enhancer in B cells 1, p105): Nfkb1<tm1a(KOMP)Wtsi>/Nfkb1<tm1a(KOMP)Wtsi>
- Nfkbia (nuclear factor of kappa light polypeptide gene enhancer in B cells inhibitor, alpha): Nfkbia<tm1Bal>/Nfkbia<tm1Bal> PMID:7590249
- Nfkbiz (nuclear factor of kappa light polypeptide gene enhancer in B cells inhibitor, zeta): Nfkbiz<tm1Mamo>/Nfkbiz<tm1Mamo> PMID:15491998
- Nsdhl (NAD(P) dependent steroid dehydrogenase-like): Nsdhl<Bpa-8H>/Nsdhl<+> PMID:14567972; Nsdhl<Bpa-7H>/Nsdhl<+> PMID:14567972; Nsdhl<Bpa-3H>/Nsdhl<+>
- oed (edematous): oed/oed PMID:173621
- Ogfod1 (2-oxoglutarate and iron-dependent oxygenase domain containing 1): Ogfod1<tm1a(KOMP)Wtsi>/Ogfod1<tm1a(KOMP)Wtsi>
- Ovol1 (ovo like zinc finger 1): Ovol1<tm1Efu>/Ovol1<tm1Efu> PMID:9808631
- Ptpn6 (protein tyrosine phosphatase, non-receptor type 6): Ptpn6<me-v>/Ptpn6<me-v> PMID:16860389; Ptpn6<me>/Ptpn6<me> PMID:2884254
- Rhd (Rh blood group, D antigen): Rhd<tm1a(EUCOMM)Wtsi>/Rhd<tm1a(EUCOMM)Wtsi>
- Rxra (retinoid X receptor alpha): Rxra<tm1Ipc>/Rxra<tm1Ipc> PMID:16751185
- Ryr1 (ryanodine receptor 1, skeletal muscle): Ryr1<tm1.1Dhm>/Ryr1<tm1.1Dhm> PMID:18003898
- Sar1b (secretion associated Ras related GTPase 1B): Sar1b<tm1a(EUCOMM)Wtsi>/Sar1b<+>
- scb (scabby): scb/scb
- Scd1 (stearoyl-Coenzyme A desaturase 1): Scd1<ab-Xyk>/Scd1<ab-Xyk> PMID:15278437
- Scd2 (stearoyl-Coenzyme A desaturase 2): Scd2<tm1Myz>/Scd2<tm1Myz> PMID:16118274
- sgl (scraggly): sgl/sgl PMID:10441736
- Slc27a4 (solute carrier family 27 (fatty acid transporter), member 4): Slc27a4<tm1.1Wsr>/Slc27a4<tm1.1Wsr> PMID:12821645
- Slc35e1 (solute carrier family 35, member E1): Slc35e1<em1Cya>/Slc35e1<em1Cya> PMID:37296095
- Snap25 (synaptosomal-associated protein 25): Snap25<tm1Mcw>/Snap25<tm1Mcw> PMID:11753414
- Srebf2 (sterol regulatory element binding factor 2): Srebf2<lop13>/Srebf2<lop13> PMID:21858719; Srebf2<Gt(YTA054)Byg>/Srebf2<lop13> PMID:21858719
- Tcrd (T cell receptor delta chain): Tcrd<tm1Mom>/Tcrd<tm1Mom> PMID:11927630
- Tmem79 (transmembrane protein 79): Tmem79<m1J>/Tmem79<m1J>
- Tph2 (tryptophan hydroxylase 2): Tph2<tm1Bdr>/Tph2<tm1Bdr> PMID:19520831
- Trp63 (transformation related protein 63): Trp63<tm2Brd>/Trp63<tm2Brd> PMID:10227293; Trp63<tm1Brd>/Trp63<tm1Brd> PMID:10227293
- Ttc7 (tetratricopeptide repeat domain 7): Ttc7<fsn-Jic>/Ttc7<fsn-Jic> PMID:16093647
- Twf1 (twinfilin actin binding protein 1): Twf1<tm1a(EUCOMM)Wtsi>/Twf1<tm1a(EUCOMM)Wtsi>

Further genes annotated to more specific terms (181):
Abcg2, Adam17, Adamts10, Adamts17, Adamts2, Adamts3, Adtrp, Alo1, Alo2, Alx4, Angpt2, Apc, Arrdc3, Ate1, B4galt1, carc, Card14, Casp14, Casz1, Cd47, Cdk13, Cdkn1a, Cdsn, cerbo, Cfap53,
Chrna2, Chsy3, Chuk, Clec1b, Col1a1, Cpvl, Cstza, Ctsl, Dcn, Ddb2, Dnm1l, Dsc1, E2f1, Eda, Edaradd, Egfr, Enpp1, Ercc1, Ercc2, Ercc5, Ercc6, Ercc8, Errfi1, Fasl, Fech,
Fgf10, Fgf23, Fgfr2, Flg, Flvcr1, Foxn1, Foxp3, Gadd45a, Gcnt2, Gfra1, Gfra2, Gli3, Gnas, Gnasas1, Gnptab, Gnrh1, Gorab, Hmbox1, Hmgn1, Htt, Idua, Il17c, Il17ra, Il17re, Il1rn,
Il36rn, Inpp5j, Itih5, Jdp2, Jmjd6, Kat6a, Kcna5, Kcnj1, Kmt2a, Krt16, Krt71, Krt86, Krt9, Krtap17-1, Ldlr, Lef1, Lgals7, Lgi3, Lpar4, Lrp6, Lypd6, Mecom, Mir203, Mir205, Mirc35hg,
Mirc55, Mme, Morf4l1, Mpv17, Mtmr11, Mymx, N4bp1, Neu1, nevo, Nhsl2, Notch2, Nprl3, Ntf5, Orai1, P3h1, Pak1ip1, Pbx1, Pdcd6ip, Pdgfb, Pdgfra, Pdik1l, Pdx1, Pkd1, Pkp1, Plcd1,
Plvap, Polb, Polh, Polr1b, Porcn, Ppard, Ppfibp2, Ppp1r13b, Prdx1, Ps, Psen1, Psph, Ptch1, Ptp4a2, Ptprz1, Pycr2, Rad23b, Rag1, Rap1gds1, Rb1, Relb, Ripk4, Ro60, Runx1, Sc5d,
Scg5, Sepsecs, Sfn, Sharpin, Slc12a1, Slc9a1, Smad7, Sos1, Sox18, Spink1, Sstr2, Stag1, Strx2, Svep1, Taar8c, Tal1, Tbk1, Tbx1, Thbs1, Tie1, Trp53, Tspan32, Twist2, Uros, Vdr,
wal, Xpa, Xpc, Zdhhc21, Zfpm2, zoef
